# nordazepam

Organism: Mus musculus
Source: DrugCentral

Targets (15):
- Gabrb3 (GABRB3, gamma-aminobutyric acid type A receptor subunit beta 3): pKi 4.14; ion channel
- Gabra3 (gamma-aminobutyric acid type A receptor subunit alpha 3): pKi 4.14; ion channel
- Gabrd (gamma-aminobutyric acid (GABA) A receptor, subunit delta): pKi 4.14; ion channel
- Gabre (gamma-aminobutyric acid (GABA) A receptor, subunit epsilon): pKi 4.14; ion channel
- Gabra5 (gamma-aminobutyric acid type A receptor subunit alpha 5): pKi 4.14; ion channel
- Gabrp (gamma-aminobutyric acid type A receptor subunit pi): pKi 4.14; ion channel
- Gabra6 (gamma-aminobutyric acid type A receptor subunit alpha 6): pKi 4.14; ion channel
- Gabrg3 (gamma-aminobutyric acid type A receptor, subunit gamma 3): pKi 4.14; ion channel
- Gabra4 (gamma-aminobutyric acid type A receptor subunit alpha 4): pKi 4.14; ion channel
- Gabra2 (gamma-aminobutyric acid type A receptor subunit alpha 2): pKi 4.14; ion channel
- Gabrb1 (gamma-aminobutyric acid type A receptor subunit beta 1): pKi 4.14; ion channel
- Gabrg1 (gamma-aminobutyric acid type A receptor subunit gamma 1): pKi 4.14; ion channel
- Gabrg2 (gamma-aminobutyric acid type A receptor, subunit gamma 2): pKi 4.14; ion channel
- Gabra1 (gamma-aminobutyric acid type A receptor subunit alpha 1): pKi 4.14; ion channel
- Gabrq (gamma-aminobutyric acid type A receptor subunit theta): pKi 4.14; ion channel
